Gene list: PMC9510835-Table 2.docx-10-MXD1 MXD1
Species: Homo sapiens
Database: Enrichr library Rummagene transcription factors
Study: PMC9510835
Set type: gene sets mined from supplementary tables of open-access papers
Resource: https://rummagene.com/

Genes (48):
- IMPDH1 (inosine monophosphate dehydrogenase 1)
- CA4 (carbonic anhydrase 4)
- PACSIN2 (protein kinase C and casein kinase substrate in neurons 2)
- CXCR1 (C-X-C motif chemokine receptor 1)
- CEBPB (CCAAT enhancer binding protein beta)
- PYHIN1 (pyrin and HIN domain family member 1)
- GAB4 (GRB2 associated binding protein family member 4)
- IFNGR1 (interferon gamma receptor 1)
- MNDA (myeloid cell nuclear differentiation antigen)
- TLE3 (TLE family member 3, transcriptional corepressor)
- CSF3R (colony stimulating factor 3 receptor)
- GAB2 (GRB2 associated binding protein 2)
- MXD1 (MAX dimerization protein 1)
- FLOT2 (flotillin 2)
- LRG1 (leucine rich alpha-2-glycoprotein 1)
- ITPRIP (inositol 1,4,5-trisphosphate receptor interacting protein)
- ARID3A (AT-rich interaction domain 3A)
- MSL1 (MSL complex subunit 1)
- MSRB1 (methionine sulfoxide reductase B1)
- GCA (grancalcin)
- ALOX5 (arachidonate 5-lipoxygenase)
- MANSC1 (MANSC domain containing 1)
- TIMP2 (TIMP metallopeptidase inhibitor 2)
- EVI2B (ecotropic viral integration site 2B)
- RGS2 (regulator of G protein signaling 2)
- LMNB1 (lamin B1)
- BCL6 (BCL6 transcription repressor)
- PYGL (glycogen phosphorylase L)
- TNFAIP2 (TNF alpha induced protein 2)
- RNF24 (ring finger protein 24)
- NDEL1 (nudE neurodevelopment protein 1 like 1)
- FCGR2A (Fc gamma receptor IIa)
- EXOC6 (exocyst complex component 6)
- MAPK1 (mitogen-activated protein kinase 1)
- BCL2A1 (BCL2 related protein A1)
- FPR1 (formyl peptide receptor 1)
- MMP25 (matrix metallopeptidase 25)
- BASP1 (brain abundant membrane attached signal protein 1)
- IFITM2 (interferon induced transmembrane protein 2)
- KLHL2 (kelch like family member 2)
- IFITM3 (interferon induced transmembrane protein 3)
- TKT (transketolase)
- ACSL1 (acyl-CoA synthetase long chain family member 1)
- H2AC20 (H2A clustered histone 20)
- NADK (NAD kinase)
- AQP9 (aquaporin 9)
- TLR1 (toll like receptor 1)
- DYSF (dysferlin)
